Compound: PD182966
Species: Homo sapiens
Database: Probes & Drugs

Targets (5):
- ADRA2B (adrenoceptor alpha 2B): biochemical pActivity 5.66
- ADRA2A (adrenoceptor alpha 2A): biochemical pActivity 5.66
- HTR2A (5-hydroxytryptamine receptor 2A): biochemical pActivity 5.62
- ADRA2C (adrenoceptor alpha 2C): biochemical pActivity 5.66
- HTR2C (5-hydroxytryptamine receptor 2C): biochemical pActivity 5.93
